Rheaume et al.Nat Commun.36, Retina
Mus musculus, CellMarker 2.0

Cell Ontology: CL:0000740
Papers: Single cell transcriptome profiling of retinal ganglion cells identifies cellular subtypes. Nature communications 2018 (PMID 30018341)
Tissue: Retina
Condition: normal

Marker genes (5):
- Ccdc179 (coiled-coil domain containing 179): single-cell sequencing (PMID 30018341)
- Edn1 (endothelin 1): single-cell sequencing (PMID 30018341)
- Frk (fyn-related kinase): single-cell sequencing (PMID 30018341)
- Hs3st3b1 (heparan sulfate (glucosamine) 3-O-sulfotransferase 3B1): single-cell sequencing (PMID 30018341)
- Tnfrsf11b (tumor necrosis factor receptor superfamily, member 11b (osteoprotegerin)): single-cell sequencing (PMID 30018341)
